# increased brain size

Organism: Mus musculus
Source: Mouse Genome Informatics, Mammalian Phenotype annotations of single-gene genotypes

larger than the normal physical proportions of the brain

Genes whose perturbation gives this phenotype (46):
- tmm: tmm/tmm PMID:22455839
- Efcab3 (EF-hand calcium binding domain 3): Efcab3<em1(IMPC)Wtsi>/Efcab3<em1(IMPC)Wtsi> PMID:30275530
- Gpr85 (G protein-coupled receptor 85): Gpr85<tm1Mima>/Gpr85<tm1Mima> PMID:18413613
- Casp2 (caspase 2): Casp2<em1(IMPC)Mbp>/Casp2<em1(IMPC)Mbp>
- Tph2 (tryptophan hydroxylase 2): Tph2<em1(IMPC)Mbp>/Tph2<+>
- Pcmt1 (protein-L-isoaspartate (D-aspartate) O-methyltransferase 1): Pcmt1<tm1Shs>/Pcmt1<tm1Shs> PMID:9482793
- Kcna1 (potassium voltage-gated channel, shaker-related subfamily, member 1): Kcna1<mceph>/Kcna1<mceph> PMID:14686896
- Ptgis (prostaglandin I2 (prostacyclin) synthase): Ptgis<em1(IMPC)Mbp>/Ptgis<em1(IMPC)Mbp>
- Magee2 (MAGE family member E2): Magee2<em1(IMPC)Wtsi>/Y PMID:34464968
- Gnptg (N-acetylglucosamine-1-phosphotransferase, gamma subunit): Gnptg<em1(IMPC)Mbp>/Gnptg<em1(IMPC)Mbp>
- Cfap91 (cilia and flagella associated protein 91): Cfap91<em1(IMPC)Mbp>/Cfap91<em1(IMPC)Mbp>
- Rsph9 (radial spoke head 9 homolog (Chlamydomonas)): Rsph9<em1Jwji>/Rsph9<em1Jwji> PMID:32709945
- Ctnnb1 (catenin beta 1): Ctnnb1<Bfc>/Ctnnb1<+> PMID:24614104
- Bmp6 (bone morphogenetic protein 6): Bmp6<em1(IMPC)Ccpcz>/Bmp6<em1(IMPC)Ccpcz>
- Strada (STE20-related kinase adaptor alpha): Strada<em1Pbcr>/Strada<em1Pbcr> PMID:32457579
- Gulo (gulonolactone (L-) oxidase): Gulo<sfx>/Gulo<sfx> PMID:11062347
- Pik3r2 (phosphoinositide-3-kinase regulatory subunit 2): Pik3r2<em1Gldn>/Pik3r2<em1Gldn> PMID:32856318
- Tbc1d7 (TBC1 domain family, member 7): Tbc1d7<em1Hms>/Tbc1d7<em1Hms> PMID:35584673
- Dennd1a (DENN domain containing 1A): Dennd1a<em1Jgfu>/Dennd1a<em1Jgfu> PMID:30884041
- Pten (phosphatase and tensin homolog): Pten<tm1Engc>/Pten<tm1Engc> PMID:24470394
- Cux2 (cut-like homeobox 2): Cux2<tm1.1Nieto>/Cux2<tm1.1Nieto> PMID:18033766
- Dlg5 (discs large MAGUK scaffold protein 5): Dlg5<tm1Vv>/Dlg5<tm1Vv> PMID:17765678
- Kif6 (kinesin family member 6): Kif6<em1Rgray>/Kif6<em1Rgray> PMID:30475797
- Kptn (kaptin): Kptn<tm1a(EUCOMM)Wtsi>/Kptn<tm1a(EUCOMM)Wtsi> PMID:37437211
- Slk (STE20-like kinase): Slk<Gt(BC0415)Wtsi>/Slk<Gt(BC0415)Wtsi> PMID:24868594
- Mc5r (melanocortin 5 receptor): Mc5r<em1(IMPC)Mbp>/Mc5r<em1(IMPC)Mbp>
- Sirt1 (sirtuin 1): Sirt1<tm2.1Mcby>/Sirt1<tm2.1Mcby> PMID:22006156
- Pygo2 (pygopus 2): Pygo2<tm1.2Xdai>/Pygo2<tm1.2Xdai> PMID:17458864
- Spred2 (sprouty-related EVH1 domain containing 2): Spred2<em1(IMPC)Mbp>/Spred2<em1(IMPC)Mbp>
- Tmem237 (transmembrane protein 237): Tmem237<tm1b(EUCOMM)Hmgu>/Tmem237<+>
- Trp53 (transformation related protein 53): Trp53<tm1.2Awbr>/Trp53<tm1.2Awbr> PMID:21411755
- Pura (purine rich element binding protein A): Pura<tm1Herm>/Pura<tm1Herm> PMID:22010047
- Nfix (nuclear factor I/X): Nfix<tm1.1Rmg>/Nfix<+> PMID:30503862
- Hepacam (hepatocyte cell adhesion molecule): Hepacam<tm1Vlcg>/Hepacam<tm1Vlcg> PMID:28695146
- p23-ST1: p23-ST1/p23-ST1 PMID:19924295
- sims: sims/sims
- Akt3 (Akt serine/threonine kinase 3): Akt3<Nmf350>/Akt3<Nmf350> PMID:21159799; Akt3<Nmf350>/Akt3<+> PMID:21159799
- Ophn1 (oligophrenin 1): Ophn1<tm1Bill>/Y PMID:17728457
- Rab39b (RAB39B, member RAS oncogene family): Rab39b<em1Jfch>/Rab39b<em1Jfch> PMID:32115408; Rab39b<em1Jfch>/Y PMID:32115408
- Mlc1 (megalencephalic leukoencephalopathy with subcortical cysts 1 homolog (human)): Mlc1<tm1.1Vdk>/Mlc1<tm1.1Vdk> PMID:25382142
- Csmd3 (CUB and Sushi multiple domains 3): Csmd3<em1Yawa>/Csmd3<em1Yawa> PMID:35245678
- Taok1 (TAO kinase 1): Taok1<em1Bcgen>/Taok1<+> PMID:37656623
- Hmga2 (high mobility group AT-hook 2): Hmga2<em1Sson>/Hmga2<em1Sson> PMID:34878116
- Celsr1 (cadherin, EGF LAG seven-pass G-type receptor 1): Celsr1<em1(IMPC)Mbp>/Celsr1<+>
- Mark2 (MAP/microtubule affinity regulating kinase 2): Mark2<Gt(pSABetageo)38Bss>/Mark2<Gt(pSABetageo)38Bss> PMID:10491259
- Igf2r (insulin-like growth factor 2 receptor): Igf2r<tm2Arge>/Igf2r<+> PMID:8806828; Igf2r<tm1Arge>/Igf2r<+> PMID:8806828; Igf2r<tm2Arge>/Igf2r<tm2Arge> PMID:8806828; 1 more

Further genes annotated to more specific terms (42):
- Adipor2 (adiponectin receptor 2)
- anx (anorexia)
- Apaf1 (apoptotic peptidase activating factor 1)
- Arhgap44 (Rho GTPase activating protein 44)
- Casp9 (caspase 9)
- Cd81 (CD81 antigen)
- Cdkn1a (cyclin dependent kinase inhibitor 1A)
- Cdkn1b (cyclin dependent kinase inhibitor 1B)
- Chd8 (chromodomain helicase DNA binding protein 8)
- Cycs (cytochrome c, somatic)
- Cyp11b1 (cytochrome P450, family 11, subfamily b, polypeptide 1)
- Ddit3 (DNA-damage inducible transcript 3)
- Fads1 (fatty acid desaturase 1)
- Ghr (growth hormone receptor)
- Gli3 (GLI-Kruppel family member GLI3)
- Gpld1 (glycosylphosphatidylinositol specific phospholipase D1)
- Hirip3 (HIRA interacting protein 3)
- Ids (iduronate 2-sulfatase)
- Ift88 (intraflagellar transport 88)
- Kdm2b (lysine (K)-specific demethylase 2B)
- Klf3 (Kruppel-like transcription factor 3 (basic))
- Mbd5 (methyl-CpG binding domain protein 5)
- Mecp2 (methyl CpG binding protein 2)
- Mmut (methylmalonyl-Coenzyme A mutase)
- Mocos (molybdenum cofactor sulfurase)
- Nbea (neurobeachin)
- Odad3 (outer dynein arm docking complex subunit 3)
- Pak1ip1 (PAK1 interacting protein 1)
- Pappa2 (pappalysin 2)
- Phf2 (PHD finger protein 2)
- Selenbp1 (selenium binding protein 1)
- Sgta (small glutamine-rich tetratricopeptide repeat (TPR)-containing, alpha)
- Six3 (sine oculis-related homeobox 3)
- Slc12a6 (solute carrier family 12, member 6)
- Slc6a4 (solute carrier family 6 (neurotransmitter transporter, serotonin), member 4)
- Smarca1 (SNF2 related chromatin remodeling ATPase 1)
- Spef2 (sperm flagellar 2)
- Spin4 (spindlin family, member 4)
- Tmem263 (transmembrane protein 263)
- Tmem67 (transmembrane protein 67)
- Wdfy3 (WD repeat and FYVE domain containing 3)
- Wwox (WW domain-containing oxidoreductase)

Identifier: MP:0005238
Synonyms: enlarged brain; larger brain size; macrencephaly; macroencephaly; megalencephaly; megaloencephaly
Parent terms: is a abnormal brain size
Child terms with annotated genes: increased brain weight (44); increased midbrain size (8); increased forebrain size (5)
